LNCNEF (lncRNA neighboring enhancer of FOXA2)
Homo sapiens, LncTarD

Negatively regulated targets (4):
- CTNNB1 (catenin beta 1): Laryngeal squamous cell carcinoma, cell proliferation(+);WNT/beta-catenin signaling pathway(+);apoptosis process(-); PMID 31186702
- miRNA-155: Triple-negative breast cancer, prognosis(-);cell migration(+);cell invasion(-); PMID 30839051
- TGFB1 (transforming growth factor beta 1): Cervical squamous cell carcinoma, cell migration(-);cell invasion(-); Malignant glioma, cell migration(+);cell invasion(+); PMID 30910843, 31258706
- Wnt: Esophagus squamous cell carcinoma, cell proliferation(+);cell migration(+);cell invasion(+); PMID 30402846

Targets reported both ways (1):
- RUNX1 (RUNX family transcription factor 1): Gastric cancer, cell proliferation(-); Intrahepatic cholangiocarcinoma, cell metastasis(-);cell invasion(-); PMID 30664208, 31015363
